protein complex involved in cell-matrix adhesion
Homo sapiens, Harmonizome dataset COMPARTMENTS Text-mining Protein Localization Evidence Scores

Any protein complex that is capable of carrying out some part of the process of cell-matrix adhesion. (Gene Ontology, GO_0098637)

Set type: cellular component
Association: protein-cellular component associations from automated text-mining of biomedical literature
Measurement: association by text-mining

Genes (9):
- COL17A1 (collagen type XVII alpha 1 chain)
- LAMC2 (laminin subunit gamma 2)
- PKP1 (plakophilin 1)
- TXNDC9 (thioredoxin domain containing 9)
- SFN (stratifin)
- KRT16 (keratin 16)
- ITGB4 (integrin subunit beta 4)
- ITGA6 (integrin subunit alpha 6)
- COL7A1 (collagen type VII alpha 1 chain)
